GO term: positive regulation of CD8-positive, alpha-beta T cell differentiation
Species: Macaca mulatta
Database: Gene Ontology annotations
Description: Any process that activates or increases the frequency, rate or extent of CD8-positive, alpha-beta T cell differentiation.
Identifier: GO:0043378
Synonyms: positive regulation of CD8-positive T lymphocyte differentiation; positive regulation of CD8-positive T-cell differentiation; positive regulation of CD8-positive T-lymphocyte differentiation; positive regulation of CD8-positive, alpha beta T lymphocyte differentiation; positive regulation of CD8-positive, alpha beta T-cell differentiation; positive regulation of CD8-positive, alpha beta T-lymphocyte differentiation
Parent terms: is a regulation of CD8-positive, alpha-beta T cell differentiation; is a positive regulation of alpha-beta T cell differentiation; is a positive regulation of CD8-positive, alpha-beta T cell activation
Regulates: positively regulates CD8-positive, alpha-beta T cell differentiation
Aspect: biological process
Evidence codes: IEA electronic annotation

Genes annotated directly (3):
- CBFB (core-binding factor subunit beta): involved in, IEA
- NCKAP1L (NCK associated protein 1 like): involved in, IEA
- RUNX3 (RUNX family transcription factor 3): involved in, IEA
